Compound: Cgs 15943
Species: Homo sapiens
Database: DSigDB
Evidence: Therapeutic Target Database

Inhibitor (4):
ADORA1, ADORA2A, ADORA2B, ADORA3
